# PLCD4

Organism: Homo sapiens
Source: Harmonizome dataset Pathway Commons Protein-Protein Interactions
Set type: interacting protein
Association: protein-protein associations from low-throughput or high-throughput protein-protein interaction data
Measurement: association by data aggregation

phospholipase C, delta 4. This gene encodes a member of the delta class of phospholipase C enzymes. Phospholipase C enzymes play a critical role in many cellular processes by hydrolyzing phosphatidylinositol 4,5-bisphosphate into two intracellular second messengers, inositol 1,4,5-trisphosphate and diacylglycerol. Expression of this gene may be a marker for cancer. [provided by RefSeq, Jan 2011] (NCBI Entrez Gene Database, 84812)

Genes (9):
APP GNA11 GNA14 GNAQ IPO11 ITPR1 ITPR2 ITPR3 TRIM39

Link: http://www.ncbi.nlm.nih.gov/gene/84812
